Organism: Homo sapiens
Source: Harmonizome dataset PFOCR Pathway Figure Associations 2024
Set type: pathway
Association: protein-pathway associations extracted from figures in published literature
Measurement: association by literature curation

Genes (15):
- BMP10 (bone morphogenetic protein 10)
- CDK4 (cyclin dependent kinase 4)
- CDK6 (cyclin dependent kinase 6)
- ENG (endoglin)
- PIGF (phosphatidylinositol glycan anchor biosynthesis class F)
- PTEN (phosphatase and tensin homolog)
- SGK1 (serum/glucocorticoid regulated kinase 1)
- SMAD1 (SMAD family member 1)
- SMAD2 (SMAD family member 2)
- SMAD3 (SMAD family member 3)
- SMAD4 (SMAD family member 4)
- SMAD5 (SMAD family member 5)
- TGFBR1 (transforming growth factor beta receptor 1)
- VEGFA (vascular endothelial growth factor A)
- VEGFB (vascular endothelial growth factor B)

Set: PMC10866657__F2
BMP9-10/ENG/ALK1/SMAD4 signaling pathway maintains vascular quiescence by repressing angiogenic pathways (Pathway Figure Optical Character Recognition, )
Study: PMC10866657
Link: https://pfocr.wikipathways.org/figures/PMC10866657__F2.html
